# apolipoprotein A-I binding

Organism: Sus scrofa
Source: Gene Ontology annotations
Aspect: molecular function
Evidence codes: IEA electronic annotation

Binding to apolipoprotein A-I.

Genes annotated directly: enables, IEA (5):
ABCA1, HSPD1, LCAT, SCARB1, TREM2

Identifier: GO:0034186
Parent terms: is a apolipoprotein binding
